Set: abnormal cns glial cell morphology
Species: Mus musculus (genes given as human orthologs)
Database: Harmonizome dataset MPO Gene-Phenotype Associations
Description: any structural anomaly of non-neuronal cells of the central nervous system that form the myelin insulation of nervous pathways, guide neuronal migration during development, and exchange metabolites with neurons (Mammalian Phenotype Ontology, MP_0000952)
Link: http://www.informatics.jax.org/searches/Phat.cgi?id=MP:0000952
Set type: phenotype
Association: gene-phenotype associations from phenotyping studies of knockout mice
Measurement: association by various assays depending on phenotype

Genes (181):
ID4, EIF2B5, QKI, ZNF24, NDUFS4, FIG4, DMD, PEA15, SCYL1, PTPN6, SPI1, MT3, POU3F2, CNTNAP2, COL4A1, HPRT1, CP, MAPK8IP3, ABCD2, CX3CR1, ESR2, RHO, NDST1, EN1, GJC2,
ADGRG1, LIFR, HTT, KCNA5, LAMB2, IL18, FA2H, TYROBP, AIPL1, NTRK2, DCR, CBS, ERBB2, NEU1, NCAM1, CLCN7, ERCC8, AGA, LRRK2, CERS1, ERCC2, PAFAH1B1, IL4, MAG, ARSG,
HES5, HFE, KLK6, GRN, LDLR, ZNF365, CANX, CLN6, SERPINE2, HSPG2, COQ9, SIM1, SLC4A3, MMP9, NR2E1, SNTA1, CD40LG, CD81, MBP, PI4K2A, ADRB2, APP, SPP1, ERCC6, CAV1,
DRD2, ITGB8, ABCD1, VIM, DNER, FOXC1, HSD17B4, DNAI1, CERS6, FOXP2, HTRA2, NKX2-2, PDGFB, NRG1, TNFRSF1B, ATR, IL6ST, GALC, HOXB8, OGG1, PRPH2, ARSA, FOXJ1, IGF2BP1, NXNL1,
EPG5, ABHD12, KCNQ3, VEGFA, VAC14, NEUROG2, LIF, SUMF1, PLP1, PTPRC, IDUA, NFE2L2, GBA1, IL6, HSF1, PRKAB1, TNFRSF1A, BRAF, CDKN1B, TSPAN2, LTN1, MMP12, TENM4, IL1B, TNFRSF21,
TERT, IL4R, PLXNA1, KCNA1, TRIB2, CABLES1, LAMA1, CACNA2D2, OLIG1, KCNJ10, NPC1, GPR17, INS, TK2, CRPPA, GFAP, NOS2, PRKN, MGAT5B, ASPA, MFSD8, ATRN, CD200, GPR34, CLCN3,
PTPRZ1, PRNP, PSTPIP2, VPS54, NEUROD1, SMPD3, PDE6B, GLI3, SOX10, CSF1, ALS2, PDGFRA, ATP1A3, CADM1, FSHR, CTSD, ATOH7, FKRP, HAX1, ACP2, PSAP, PLXNB2, TLR2, CNTF, LAMC1,
RORA, PPT1, LYST, MGRN1, CRB1, IL34
